PMC9978772-Table 2.XLSX-MSC-Gene ID MSC
Homo sapiens, Enrichr library Rummagene transcription factors

Study: PMC9978772
Set type: gene sets mined from supplementary tables of open-access papers
Resource: https://rummagene.com/

Genes (20):
AOX1 CD160 CHRDL2 CSF3 DNAAF1 FAM216A GFRA4 GNGT2 IL1B IL31 INKA2 KCNK13 MTMR11 NKAIN1 PRXL2B RARRES2 RERG SMC1B STAP2 TSACC
